Gene set: BIOCARTA_BCELLSURVIVAL_PATHWAY
Species: Mus musculus
Database: MSigDB 2026.2.Mm, BioCarta pathways
Description: B Cell Survival Pathway. Physical interactions between intergrin alpha4beta1 heterodimer expressed on B cells and counter receptors on stroma cells are key mediators of the survival of normal and malignant B cells. Recent data indicate that integrin stimulation increases FBI-1, XIAP, surviving, and CCT4 expression but inhibits Requiem, c-Fos, and caspase 3 and 7 induction.

Members (16):
Akt1 Birc5 Casp3 Casp7 Cct4 Dpf2 Fos Itga1 Itgb1 Jund Mtor Pik3ca Pik3cg Pik3r1 Xiap Zbtb7a
